Organism: Homo sapiens
Source: CellMarker 2.0
Tissue: Ovary
Condition: High-grade serous ovarian cancer

Marker genes (2):
- CD38 (CD38 molecule): experiment (PMID 34527431)
- MZB1 (marginal zone B and B1 cell specific protein): experiment (PMID 34527431)

Cell type: Plasma cell, Ovary, High-grade serous ovarian cancer
Cell Ontology: CL:0000786
Papers: Stromal infiltrating mast cells identify immunoevasive subtype high-grade serous ovarian cancer with poor prognosis and inferior immunotherapeutic response. Oncoimmunology 2021 (PMID 34527431)
